GO term: 23S rRNA (guanine(1835)-N(2))-methyltransferase activity
Species: Pseudomonas aeruginosa PAO1
Database: Gene Ontology annotations
Description: Catalysis of the reaction: S-adenosyl-L-methionine + guanosine(1835) in 23S rRNA = N(2)-methylguanosine(1835) in 23S rRNA + S-adenosyl-L-homocysteine.
Identifier: GO:0052916
Parent terms: is a rRNA (guanine-N2-)-methyltransferase activity
Aspect: molecular function
Evidence codes: IEA electronic annotation

Genes annotated directly (1):
- PA4617 (hypothetical protein): enables, IEA
